oxindole i
Homo sapiens, DSigDB

Evidence: Therapeutic Target Database

Inhibitor (5):
- AKT3 (AKT serine/threonine kinase 3)
- AKT2 (AKT serine/threonine kinase 2)
- AKT1 (AKT serine/threonine kinase 1)
- RET (ret proto-oncogene)
- PDPK1 (3-phosphoinositide dependent protein kinase 1)
